Organism: Homo sapiens
Source: Harmonizome dataset COMPARTMENTS Text-mining Protein Localization Evidence Scores
Set type: cellular component
Association: protein-cellular component associations from automated text-mining of biomedical literature
Measurement: association by text-mining

Genes (744):
DNAH8, CAV1, FTL, FTH1, AQP2, FLOT2, ALPG, ALPP, ALPL, GUCY2C, NPR1, RHO, TF, CAV3, AQP5, AQP7, INS, AQP1, STX4, NT5E, STX3, ATP2B1, TJP1, AQP4, CAV2,
AQP3, CALM3, CALM2, CALM1, AVP, ADCY2, ALB, ANPEP, ATP11A, AQP8, PKD2, TFRC, DPP4, FN1, RAB8A, CFTR, PIGR, CD79A, ABCB1, UPK3A, SNAP23, GUCY2D, PROM1, RCVRN, AVPR2,
GNL1, KCNMA1, CAVIN1, RHCG, EZR, STX2, SLCO4A1, STXBP3, EGFR, RHBG, SLCO1C1, NOS3, CD44, KCNA5, ATP2B4, ACOT7, AQP6, ACP3, SLC4A1, VAMP8, INSR, LRP2, VCL, SPINT1, PTH,
GP2, ATP12A, TG, GNL2, AQP10, TRPV6, ATP4A, ANXA2, DAG1, CDC42, ARF6, PROM2, HGFAC, PRSS8, ABCC1, RAB11A, NSF, UPK1B, OCLN, CA2, SRC, SI, CDKN2A, CCDC34, FLOT1,
ABCC2, MST1R, IFI30, SLC4A5, GUCA1B, ATP8A2, GAST, ROM1, ST14, PARD6A, LDLR, CCK, COX5A, SLC27A5, SLC2A1, CDH1, TRPV5, BBS9, RGS9, MYOF, RGS9BP, COL7A1, ATP2B2, AANAT, MAL,
UPK1A, SCARB1, PTHLH, RHCE, CA4, MIP, KIF16B, S100A1, BBS5, SLCO1A2, PDC, TLR4, RASGRF1, SMPD3, AKT1, SLC26A4, P2RX4, IFT20, CEP290, SLC38A1, FYN, BBS12, LPIN3, DYSF, LAMP1,
FOLR1, SETD7, SLC51A, IFT52, PLVAP, DST, CDCP1, ABCC3, PRPH2, PAG1, SLC2A2, SLC4A4, SLC1A5, EPS15, FCGRT, B9D1, SCNN1A, DUOXA2, GNB5, UNC119B, ARL13B, TRAPPC3, RHD, MSN, KNG1,
ARL6, RARA, SMO, BBS7, TCTN1, ENPP3, INMT, DNM2, AP1M1, MCHR1, TBC1D32, STXBP2, TMEM231, SLC22A6, VIPR2, UNC119, PLAA, P2RX2, CAVIN2, CC2D2A, SLC22A8, TBC1D4, CLDN6, HRAS, LYN,
RILPL1, SSTR3, KCNG1, MGAM, TCTN2, SLC13A3, CNTN1, S100B, CAVIN3, COA8, RAB7A, CD36, ATP6V0A1, CA12, DECR1, CALCA, ABCC4, RAB17, ANO2, PRNP, PLEK, SLC10A1, STX6, BBS1, CTSA,
ARL3, AURKA, ADCY6, S100A5, UMOD, PLD2, SCP2, SCARB2, KLK1, MERTK, SNX10, SMPD1, BEST1, BBS10, TRAPPC8, SLC9A3, EEA1, RDX, CD300LG, SLC4A10, EHD2, GRK1, UPK2, AP1M2, ABCA4,
MCHR2, GOLGB1, RILPL2, USP10, FOLH1, NHERF1, HTR6, VEGFA, DYNC2I2, AQP11, CSK, BEST2, ATP1B1, HTR7, AQP12A, STK38L, DCHS1, PKD1, PACSIN2, RAC1, SEPTIN2, RAB3D, TMEM216, PALS1, CYS1,
BBS4, ANXA13, GCA, RP2, MELTF, TROAP, CAVIN4, SRI, GJA1, KRT13, ZHX2, DUOX2, TPO, NPR2, RAC3, HDAC6, EVC2, VAMP3, JAKMIP3, ADTRP, GSTA3, GSTA2, GSTA4, GSTA1, ABCB4,
CEP131, ESR1, ARRB1, MFGE8, DUOX1, TUBA1A, HYDIN, DUOXA1, RAB27A, GJB2, DNAH9, TPR, ADGRA2, IRS1, KDR, IGF2R, ABCA1, ADGRA3, MYO5B, ANK1, ENTPD2, LCK, SGK1, IFT140, CD9,
MUC1, SNAP29, CLEC2B, CDH10, GNAQ, IFT46, CD81, TRPC1, PDIA3, SLC12A1, SLC12A3, AGTR2, VDR, LAMP2, HMBS, SSX2IP, NPHP3, BBS2, ARF4, CLDN5, CD55, CLCNKB, EVC, SYTL4, SHH,
FDFT1, SPTLC2, PAK1, STOM, KRT20, UGCG, HCN4, F3, RAB11FIP5, TMEM67, BST1, RAB11FIP3, WASHC2C, TTC8, KLHL3, NKD2, SMPD2, VAMP2, ADRB2, PTPRO, DIO1, ZDHHC19, APOE, TFPI, RAB27B,
PARD3, RGS17, STX1A, SNED1, MMP14, PIGN, ARRB2, KIF3A, TSPAN17, RHOQ, CEP164, SLC26A1, DMD, RPGRIP1, SLC22A20P, PPID, ATP6V1E1, INSRR, TRIP11, EDN1, MUC20, MKS1, DCT, IFT172, CDK20,
MYO5C, TALDO1, CLCNKA, GRB2, AQP9, CD164, AMFR, CPLX3, TRO, SIGLEC10, PDE1A, NHERF2, CCL2, CA7, LAP3, CD34, CYTH2, ABCC6, PDE3B, TSPAN14, ASAP3, PLCG1, ABCC10, DNAJB6, FOLR2,
HYI, SLC25A18, CD320, LPO, SLC8A1, VTA1, PDZK1, DNM1, EDNRA, HSPA8, PSMC6, ANXA6, ANXA10, SLC2A5, EXOC5, NEDD4L, ASAP1, USP1, ZNF77, THY1, ST3GAL5, DHCR24, CLMN, IARS1, ATP2B3,
APOA1, TNFRSF1A, SCNN1B, SLC6A7, SGSM3, CDC42BPB, AGPAT2, NKD1, IGF1R, AREG, ARL2, MME, GPC1, ALG5, TGFB1, WNK4, SLCO1B1, SLC22A10, NEU3, ITSN1, FGF2, TSPAN10, INVS, KCNK1, ARHGAP26,
CRYAB, SLC24A1, SSTR5, P2RY6, KCNK5, PKN1, SNRNP40, STRN, ADCY8, COL14A1, ACTN1, ACE, TSPAN15, INSM1, SLC39A1, SLC51B, PLIN1, ATP1A3, RGS20, TRPC3, RAP2B, IGF1, APC, PLLP, GLI1,
CLDN7, PLAU, CBLIF, SCNN1G, ICAM1, TGFBR1, SAR1A, ARF3, AGTR1, CACNA1B, RAB1B, ANK3, FERMT2, PLA2G1B, BCAM, SNX18, GRIK4, TP53, SNTG1, STAM, CD109, PATJ, YES1, CD4, SPTBN4,
SLC14A2, FAT4, GAPT, CASK, FXYD2, KLHL21, DYNC2H1, USE1, TMC6, SLC38A2, PVR, ZDHHC21, OSGEP, DLG1, NPC1, ITGA6, NRG2, TSPAN33, SLC22A9, SCUBE2, ABCG2, MAPK14, TBC1D10A, CBL, NRG3,
TMEM38A, ROCK1P1, STX7, BSCL2, RABEP1, CDH17, VPS72, GGT1, PPIA, KSR1, CSN1S1, PPL, P2RX1, CLIC5, PALM, ARHGEF25, RAB20, MAPK3, TRPC4, ADAM17, ESR2, EXOC6, RBP5, PPP3R2, HBEGF,
STRA6, ATP6V1A, MUC13, BEND3, AVIL, PLD1, SLC6A14, GSTM1, ENTPD1, ASPM, KCNJ1, VTI1B, IFNGR2, ATP6V1B2, CA3, TSPAN8, DMBT1, FAAH, SLC4A11, C3, FOXI1, B2M, LAT2, HMOX1, COL17A1,
DAB2, SUCLG2, SRRM2, LAT, SFXN1, WNK1, PLPP3, SLC4A8, IFT122, TRPC6, KCNH2, MMP2, RPGR, LIN7C, CDK4, STAT3, CCND1, CHRM2, PTPN3, CLEC3B, CDH13, ACTN4, SLC26A7, LCT, DBN1,
VIL1, B3GALNT1, PTPA, BDKRB2, LZTS1, NPPA, KCNJ8, SESTD1, CDK5, F10, SERPINA2, SLC26A9, SLC3A1, NGF, TUBA4A, ROCK1, CTSE, STX8, IFT88, VCAM1, RNGTT, SYTL2, COL12A1, ITGB1, CD40,
MFF, SLC39A2, SLC10A2, ERLIN2, STX11, GLUL, SMAD2, EDNRB, PLCB1, SPTBN1, CNR1, M6PR, LUZP6, BASP1, MMP9, LYPLA1, RHAG, CADM3, OSTM1, CD59, TRPV4, GLTP, PLCD1, HCK, P2RY2,
PHF12, GPM6B, LGALS7B, SLC4A2, CCR2, SERPINB8, ICAM2, KRT7, DMRTA1, CACNA1S, AGER, PANX3, EVPL, SLC16A4, BMP2, BYSL, EPHB1, CTSB, MAP4K2, COTL1, PROCR, CLCA2, SDF4, KRAS, CAPZB,
CDH5, NGFR, MPP3, SPA17, KIFC3, CDC16, KCNK6, FXYD3, SCRIB, CXCL8, CUBN, ERBB2, PANX1, IL1B, ATP6V1B1, THBD, TFPI2, JUP, AMPH, PKD1P6, CFLAR, CALCR, SLC16A3, C5AR2, SCN4A,
GLI2, PDGFRB, PIN1, SLC20A2, KCNC4, RBP3, UBXN6, SLC23A1, PXN, GSN, SLCO2A1, FUT1, KIF1A, OLR1, NACA3P, SLC25A16, SEBOX, ITGB3, MBTPS1

Gene list: plasma membrane region
A membrane that is a (regional) part of the plasma membrane. (Gene Ontology, GO_0098590)
